# non-syndromic X-linked intellectual disability 72

Organism: Mus musculus
Source: Alliance of Genome Resources disease annotations
Evidence codes: IEA electronic annotation; TAS traceable author statement

A non-syndromic X-linked intellectual disability that has material basis in hemizygous mutation in the RAB39B gene on chromosome Xq28.

Associated genes (1):
- Rab39b (RAB39B, member RAS oncogene family): implicated, TAS (Rab39b<tm1Pdad>) PMID:34761259 | implicated via orthology, IEA based on RAB39B (Hsa)

Identifier: DOID:0112059
Synonyms: INTELLECTUAL DISABILITY, X-LINKED 72; MRX72; XLID72; X-linked intellectual developmental disorder 72; X-linked mental retardation 72
Parent terms: is a non-syndromic X-linked intellectual disability; is a X-linked recessive disease
